# capillary

Organism: Mus musculus
Source: Alliance of Genome Resources curated wild-type expression
Aspect: anatomical structure

Genes expressed here (25):
- Flt1 (FMS-like tyrosine kinase 1): (TS28, RNA in situ) PMID:8573716
- Gpx3 (glutathione peroxidase 3): (TS28, immunohistochemistry) PMID:22326323; (TS27, immunohistochemistry) PMID:22326323
- Dtna (dystrobrevin alpha): (TS27, immunohistochemistry) PMID:15261837; (TS28, immunohistochemistry) PMID:15261837
- Kdr (kinase insert domain protein receptor): (TS28, northern) PMID:7681362
- Shroom2 (shroom family member 2): (TS28, immunohistochemistry) PMID:17666436
- Pecam1 (platelet/endothelial cell adhesion molecule 1): (TS28, immunohistochemistry) PMID:18310078; (TS28, immunohistochemistry) PMID:21878515
- Gpx1 (glutathione peroxidase 1): (TS28, immunohistochemistry) PMID:22326323; (TS27, immunohistochemistry) PMID:22326323
- Rasip1 (Ras interacting protein 1): (TS28, RNA in situ) PMID:19272373
- Acta2 (actin alpha 2, smooth muscle, aorta): (TS28, immunohistochemistry) PMID:28052263
- Ctnna1 (catenin alpha 1): (TS28, immunohistochemistry) PMID:8821035
- Tagln2 (transgelin 2): (TS28, immunohistochemistry) PMID:12049783
- Lgals9 (lectin, galactose binding, soluble 9): (TS28, immunohistochemistry) PMID:9153289
- Ptprm (protein tyrosine phosphatase receptor type M): (TS28, knock-in reporter) PMID:12895029
- Cdh15 (cadherin 15): (TS28, immunohistochemistry) PMID:7605754
- Apoc2 (apolipoprotein C2): (TS28, immunohistochemistry) PMID:21059267
- Lpl (lipoprotein lipase): (TS28, immunohistochemistry) PMID:21059267; (TS27, immunohistochemistry) PMID:21059267
- Ctnnb1 (catenin beta 1): (TS28, immunohistochemistry) PMID:8821035
- Gpx4 (glutathione peroxidase 4): (TS27, immunohistochemistry) PMID:22326323; (TS28, immunohistochemistry) PMID:22326323
- Vwf (Von Willebrand factor): (TS28, northern) PMID:7681362
- Aqp3 (aquaporin 3): (TS28, immunohistochemistry) PMID:12031518
- Aqp1 (aquaporin 1): (TS28, immunohistochemistry) PMID:12031518
- Jup (junction plakoglobin): (TS28, immunohistochemistry) PMID:8821035
- Slc16a2 (solute carrier family 16 (monocarboxylic acid transporters), member 2): (TS28, immunohistochemistry) PMID:21878515
- Col15a1 (collagen, type XV, alpha 1): (TS28, immunohistochemistry) PMID:11827796
- Nid1 (nidogen 1): (TS27, immunohistochemistry) PMID:9151677

Further genes annotated to more specific terms (4):
Emcn, Plvap, Fras1, Grb10

Identifier: EMAPA:35198
Parent terms: is a blood vessel; part of capillary bed
Child terms with annotated genes: capillary endothelium (6)
